# Mucosal Atrophy

Organism: Homo sapiens
Source: Harmonizome dataset DisGeNET Gene-Phenotype Associations
Set type: phenotype
Association: gene-phenotype associations curated from genetic association studies
Measurement: genetic association by data aggregation from genome-wide association and other genetic association studies

Genes (8):
- HLA-DQA1 (major histocompatibility complex, class II, DQ alpha 1)
- ADAM17 (ADAM metallopeptidase domain 17)
- SLFN12 (schlafen family member 12)
- MBL2 (mannose binding lectin 2)
- PGC (progastricsin)
- TNF (tumor necrosis factor)
- PSCA (prostate stem cell antigen)
- MIF (macrophage migration inhibitory factor)

Link: https://www.disgenet.org/browser/0/1/0/C2242595
